RARA (retinoic acid receptor alpha)
Homo sapiens, ChEA3 tissue library, brain

Content: genes co-expressed with the factor in samples of this tissue

Co-expressed genes (300):
EEF2 ATXN2L FSCN1 PLXNA1 HNRNPUL1 KDM6B SEPTIN9 HOXB3 TTYH3 PRKCSH SF3A2 GANAB TRIM28 GNB2 PRRC2A KHSRP MAZ FASN SMARCA4 AGRN PPDPF H1-10 YBX1 FBRS TMEM132A
MARCKSL1 U2AF2 SF1 AKT1 CNOT12 PLXNB2 CACNA1H BAG6 CSNK1E PHC2 PTMS DBN1 FADS2 SCRIB HES6 RAI1 CNTFR SRRM2 PCBP4 WIZ ILF3 TUBB2B RALY LLGL1 EIF4A1
GNAI2 TNRC18 EFNA2 CELF3 SEC61A1 ARHGDIA TMEM259 PBX2 CACNG4 RCOR2 IGFBP2 SND1 NOP53 NES DOT1L VAV2 SSBP3 STRN4 DLGAP4 KDELR1 RPL8 SCARF2 PLPPR3 MCL1 ACTN4
RPL28 DDR1 RGMA CALR P4HB APC2 MAPKAPK2 LRP5 TRAF4 CD276 INPPL1 ABL1 POLR2A KIF26A TSSK5P SZRD1 MIDN KDM5C CFL1 SBK1 RNF44 TCF3 FKBP10 PRMT1 LMNB2
CARM1 IGLON5 ZMIZ1 ZNF865 NLGN2 PCBP2 ADAMTS7 RPL18 MGAT4B PCBP1 VARS1 CTDNEP1 REPIN1 UBA1 LTBP4 RPL29 ZFAND3 ADGRG1 DPYSL4 PKN1 SREBF2 ERF SELENON PRR12 ZNF646
PTTG1IP SCAF1 CSNK1D CDKN1C GPC2 PHB2 SBF1 LRRC4B MBD3 EIF4G1 HNRNPL BAHCC1 MTA1 LDB1 RPL26 OBSL1 CHD4 FBXL19 PTPRS DCHS1 FUS SEMA6C RAD23B KCNH2 TUBB3
RPL19 NOTCH1 RPS24 DAG1 PABPC1 HDGF GAA CRB2 RAB5C SLC39A7 TIMP2 TSPAN18 AP3D1 TKT BRD2 HMGA1 GPSM1 SDC3 CDK16 ZNF664 SDF4 MACROH2A2 GNAS CSK CIZ1
CD99 SMARCB1 DMPK CYB5R3 SUPT5H BCL9L CDH24 GALNT2 YKT6 CDKN1A B4GALNT4 MRC2 RPL18A GRAMD1A EIF5A RAVER1 VANGL2 CDC34 SLC6A8 PXDN VCP INTS1 HS6ST1 SPPL2B MLLT1
GOLGA2P7 USF2 CIC MIB2 ZYX UBTF DPYSL5 PTBP1 H3-3A CHPF CELSR3 PIK3R2 ZNF512B ARHGAP33 SERPINH1 RPS16 NFE2L1 PPP1R18 SH3GL1 SULF2 LMF2 RHOT2 SLC75A1 LASP1 PDIA3
FOXP4 PSMD3 PDIA4 DRAXIN SBNO2 COL18A1 SGTA MTA2 PLCG1 LAMP1 FZR1 RPL24 ARVCF FBRSL1 BMP1 CRACD RING1 PPP1R14B CDC37 NUCB1 MSN GNB1 PFN1 CHTF8 HNRNPK
CRABP1 JUN MAGED4 ZC3H7B WDR82 NDOR1 GJD3 HNRNPM CELSR2 HOXC4 SLC25A6 CPXM1 ADGRA2 RPS9 DCAF15 PPAN-P2RY11 CD81 RPS27 PCNX3 MEGF6 ZNF503 RPL10A RPL37 LAMA5 RABL6
CD24 NACC1 CIRBP CRABP2 ARFGAP1 EHD1 SCRT2 GADD45G PRRC2B FBXW5 HOXB8 UPF1 CAPN1 HOXB2 RALGDS DPYSL3 LZTS1 MKNK2 AKAP8L SLC34A3 GNA12 L1CAM DGCR2 BTBD2 LRFN4
